Relations of Homo sapiens AQP9 in MSigDB transcription factor motif sets, through Pathway Commons

AQP9 has its expression controlled by CEBPA; CEBPB; FOXO4; HLF; HNF1A [PMID 25953102]; NF1; PBX1; PDX1; VDR.